FGFR2 (fibroblast growth factor receptor 2)
Homo sapiens, KEA3, Cheng.KSIN library

Content: kinase-substrate interactions compiled by Cheng and colleagues

Substrates (28):
- BCL3 (BCL3 transcription coactivator)
- CBL (Cbl proto-oncogene)
- CENPS (centromere protein S)
- CEP250 (centrosomal protein 250)
- CRK (CRK proto-oncogene, adaptor protein)
- CSDC2 (cold shock domain containing C2)
- CSDE1 (cold shock domain containing E1)
- CTTN (cortactin)
- KHDRBS1 (KH RNA binding domain containing, signal transduction associated 1)
- LARP6 (La ribonucleoprotein 6, translational regulator)
- LUZP1 (leucine zipper protein 1)
- MIS18BP1 (MIS18 binding protein 1)
- MTA1 (metastasis associated 1)
- MYRF (myelin regulatory factor)
- NFATC4 (nuclear factor of activated T cells 4)
- NUDT4 (nudix hydrolase 4)
- OAS1 (2'-5'-oligoadenylate synthetase 1)
- PKM (pyruvate kinase M1/2)
- PNCK (pregnancy up-regulated nonubiquitous CaM kinase)
- RUVBL2 (RuvB like AAA ATPase 2)
- SMAD4 (SMAD family member 4)
- TCF3 (transcription factor 3)
- TOX (thymocyte selection associated high mobility group box)
- TRIP10 (thyroid hormone receptor interactor 10)
- ZNF397 (zinc finger protein 397)
- ZNF765 (zinc finger protein 765)
- ZNF784 (zinc finger protein 784)
- ZYX (zyxin)
